microRNA set: snRNP binding
Species: Homo sapiens
Database: miEAA, miRPathDB GO Molecular function mature

microRNAs (1):
- hsa-miR-4743-5p
